Organism: Rattus norvegicus
Source: Rat Genome Database disease ontology annotations
Evidence codes: ISO sequence orthology

Genes annotated directly (1):
- Bnc2 (basonuclin zinc finger protein 2): ISO from OMIM; ISO from ClinVar PMID:25605705

Disease: Congenital Lower Urinary Tract Obstruction
A disease characterized by anatomic blockage of bladder outflow due to urethral stenosis.
Identifier: DOID:9007386
Synonyms: BNC2-RELATED CONDITION; LUTO
Parent terms: is a urethral obstruction; is a anuria
